Organism: Homo sapiens
Source: Human Phenotype Ontology gene annotations

Genes with this phenotype in their diseases (1):
- SPINK5 (serine peptidase inhibitor Kazal type 5): Netherton syndrome (OMIM:256500, 1/1)

Phenotype: Postnatal-onset ichthyosiform erythroderma
A type of ichthyosiform erythroderma with postnatal onset.
Identifier: HP:0007395
Synonyms: Postnatal-onset ichthyosis
Parent terms: is a Ichthyosis
